proton-transporting ATPase activity, rotational mechanism
Candida tropicalis MYA-3404, Gene Ontology annotations

Enables the transfer of protons from one side of a membrane to the other by a rotational mechanism according to the reaction: ATP + H2O + 4 H+(in) => ADP + phosphate + 5 H+(out).

Identifier: GO:0046961
Synonyms: hydrogen ion transporting ATPase activity, rotational mechanism
Parent terms: is a proton transmembrane transporter activity; is a ATPase-coupled monoatomic cation transmembrane transporter activity; is a ATPase activity, coupled to transmembrane movement of ions, rotational mechanism
Aspect: molecular function
Evidence codes: IEA electronic annotation

Genes annotated directly: enables, IEA (6):
- VMA4 (H(+)-transporting V1 sector ATPase subunit E)
- ATP1 (F1F0 ATP synthase subunit alpha)
- ATP3 (F1F0 ATP synthase subunit gamma)
- VMA7 (H(+)-transporting V1 sector ATPase subunit F)
- VMA13 (H(+)-transporting V1 sector ATPase subunit H)
- ATP16 (F1F0 ATP synthase subunit delta)
